# Abnormal Forelimb Morphology MP:0000550

Organism: Mus musculus
Source: Enrichr library MGI Mammalian Phenotype Level 4 2024
Set type: genes associated with a phenotype
Resource: http://www.informatics.jax.org/

Genes (54):
- Adgrg6 (adhesion G protein-coupled receptor G6)
- Bmp4 (bone morphogenetic protein 4)
- Bmp5 (bone morphogenetic protein 5)
- Ccl4 (C-C motif chemokine ligand 4)
- Cdo1 (cysteine dioxygenase 1, cytosolic)
- Chkb (choline kinase beta)
- Col1a1 (collagen, type I, alpha 1)
- Col1a2 (collagen, type I, alpha 2)
- Col2a1 (collagen, type II, alpha 1)
- Ctsa (cathepsin A)
- Cyp26b1 (cytochrome P450, family 26, subfamily b, polypeptide 1)
- Disp1 (dispatched RND transporter family member 1)
- Dkk1 (dickkopf WNT signaling pathway inhibitor 1)
- Efemp2 (epidermal growth factor-containing fibulin-like extracellular matrix protein 2)
- Evx2 (even-skipped homeobox 2)
- Fgfr1 (fibroblast growth factor receptor 1)
- Fkbp10 (FK506 binding protein 10)
- Fmn1 (formin 1)
- Gdf5 (growth differentiation factor 5)
- Golph3 (golgi phosphoprotein 3)
- Grem1 (gremlin 1, DAN family BMP antagonist)
- Hand2 (heart and neural crest derivatives expressed 2)
- Hic1 (hypermethylated in cancer 1)
- Hoxd12 (homeobox D12)
- Hoxd13 (homeobox D13)
- Hspg2 (perlecan (heparan sulfate proteoglycan 2))
- Lbr (lamin B receptor)
- Lbx1 (ladybird homeobox 1)
- Lgi4 (leucine-rich repeat LGI family, member 4)
- Lrp4 (low density lipoprotein receptor-related protein 4)
- Lrp6 (low density lipoprotein receptor-related protein 6)
- Met (met proto-oncogene, receptor tyrosine kinase)
- Mmp14 (matrix metallopeptidase 14 (membrane-inserted))
- MORC2
- Nabp2 (nucleic acid binding protein 2)
- Npr2 (natriuretic peptide receptor 2)
- Pcsk5 (proprotein convertase subtilisin/kexin type 5)
- Pdpk1 (3-phosphoinositide dependent protein kinase 1)
- Rdh10 (retinol dehydrogenase 10 (all-trans))
- Reck (reversion-inducing-cysteine-rich protein with kazal motifs)
- Ripk4 (receptor-interacting serine-threonine kinase 4)
- Rpl38 (ribosomal protein L38)
- Rspo2 (R-spondin 2)
- Smad3 (SMAD family member 3)
- Sp8 (trans-acting transcription factor 8)
- Spin1 (spindlin 1)
- Tbx3 (T-box 3)
- Tcf7 (transcription factor 7, T cell specific)
- Tnni2 (troponin I, skeletal, fast 2)
- TP63
- Tpo (thyroid peroxidase)
- Twist1 (twist basic helix-loop-helix transcription factor 1)
- Wnt7a (WNT family member 7A)
- Zbtb16 (zinc finger and BTB domain containing 16)
